Organism: Drosophila melanogaster
Source: Alliance of Genome Resources curated wild-type expression

Genes expressed here (3):
- gsb-n (gooseberry-neuro): (embryonic stage 16, in situ reporter) PMID:23886579; (embryonic stage 14, in situ reporter) PMID:23886579; 1 more
- Ip6k (Inositol hexakisphosphate kinase): (third instar larval stage, in situ reporter)
- Kr (Kruppel): (embryonic stage 14, immunohistochemistry) PMID:10610031; (embryonic stage 15, immunohistochemistry) PMID:10610031

Further genes annotated to more specific terms (2):
- ap (apterous)
- Con (Connectin)

Structure: muscle cell of A1-7 lateral transverse muscle 4
Any muscle cell (FBbt:00005074) that is part of some A1-7 lateral transverse muscle 4 (FBbt:00058456).
Identifier: FBbt:00000630
Synonyms: A1-7 LT4 cell; A1-7 pet4 cell; muscle cell of A1-7 pleural external transverse 4
Parent terms: is a A1-7 lateral transverse muscle cell; is a muscle cell of lateral transverse muscle 4; part of A1-7 lateral transverse muscle 4
Child terms with annotated genes: muscle cell of abdominal 1 lateral transverse muscle 4 (2); muscle cell of abdominal 2 lateral transverse muscle 4 (1); muscle cell of abdominal 7 lateral transverse muscle 4 (2)
